GO term: ribose phosphate diphosphokinase activity
Species: Xenopus tropicalis
Database: Gene Ontology annotations
Description: Catalysis of the reaction: D-ribose 5-phosphate + ATP = 5-phospho-alpha-D-ribose 1-diphosphate + AMP + 2 H+.
Identifier: GO:0004749
Synonyms: ribose-phosphate pyrophosphokinase activity
Parent terms: is a diphosphotransferase activity
Aspect: molecular function
Evidence codes: IBA biological aspect of ancestor; IEA electronic annotation; ISS sequence or structural similarity

Genes annotated directly (3):
- prps1 (phosphoribosyl pyrophosphate synthetase 1): enables, IEA; IBA
- prps2 (phosphoribosyl pyrophosphate synthetase 2): enables, IEA; ISS; IBA
- prpsap1 (phosphoribosyl pyrophosphate synthetase-associated protein 1): enables, IEA
